Phenotype: Jejunal atresia
Species: Homo sapiens
Database: Human Phenotype Ontology gene annotations
Description: A developmental defect resulting in abnormal closure, or atresia of the tubular structure of the jejunum.
Identifier: HP:0005235
Parent terms: is a Abnormal jejunum morphology; is a Intestinal atresia

Genes with this phenotype in their diseases (10):
- TTC7A (tetratricopeptide repeat domain 7A): gastrointestinal defects and immunodeficiency syndrome 1 (OMIM:243150, 15/16)
- MYCN (MYCN proto-oncogene, bHLH transcription factor): Feingold syndrome type 1 (ORPHA:391641, very rare); Feingold syndrome type 1 (OMIM:164280, 2/77)
- CENPF (centromere protein F): Stromme syndrome (OMIM:243605)
- RFX6 (regulatory factor X6): hypoplastic pancreas-intestinal atresia-hypoplastic gallbalder syndrome (OMIM:615710, 4/10)
- PPP1R12A (protein phosphatase 1 regulatory subunit 12A): genitourinary and/or brain malformation syndrome (OMIM:618820, 1/12)
- MIR17HG (miR-17-92a-1 cluster host gene): Feingold syndrome type 2 (ORPHA:391646, frequent)
- ZNF699 (zinc finger protein 699): DEGCAGS syndrome (OMIM:619488, 4/13)
- SLC25A12 (solute carrier family 25 member 12): developmental and epileptic encephalopathy, 39 (OMIM:612949, 1/2)
- AP1S1 (adaptor related protein complex 1 subunit sigma 1): MEDNIK syndrome (OMIM:609313, 1/6)
- FRYL (FRY like transcription coactivator): Pan-Chung-Bellen syndrome (OMIM:621049, 2/14)
